Gene set: skull base meningioma
Species: Homo sapiens
Database: Harmonizome dataset DISEASES Text-mining Gene-Disease Association Evidence Scores
Set type: disease
Association: gene-disease associations from automated text-mining of biomedical literature
Measurement: association by text-mining

Genes (19):
FOXRED1, OTP, KRT84, SCRT1, KRT83, SLC25A16, RICTOR, GNA11, SSTR2, SST, MMD, NF2, WT1, NOTCH1, HLA-C, VWF, FN1, FTL, FTH1
